Disease: epidermolysis bullosa
Species: Danio rerio
Database: Alliance of Genome Resources disease annotations
Description: A vesiculobullous skin disease that is characterized by formation of blisters with only minor skin trauma, which can cause widespread wounds, dehydration, electrolyte abnormalities, and severe infection, frequently develops_from mutations in connective tissue elements, including genes encoding keratin, collagen, and laminin.
Identifier: DOID:2730
Synonyms: acantholysis bullosa
Parent terms: is a vesiculobullous skin disease; is a Skin Abnormalities; is a Genetic Skin Diseases
Child terms with annotated genes: Kindler syndrome (2); junctional epidermolysis bullosa (11); epidermolysis bullosa simplex (17); epidermolysis bullosa dystrophica (3)
Evidence codes: IEA electronic annotation

Associated genes (2):
- dspa (desmoplakin a): implicated via orthology, IEA based on DSP (Hsa)
- dspb (desmoplakin b): implicated via orthology, IEA based on DSP (Hsa)

Further genes annotated to more specific terms (33):
cyt1, grip1, lamb3, pleca, cd151, krt15, plecb, itgb4, itga6b, igfbp3, krt17, itga6a, itga3a, fermt2, krt91, fermt1, mmp9, col7a1, klhl24b, klhl24a, krt92, krt96, itga3b, cd151l, lama3,
itga6l, dst, krt97, cyt1l, col17a1a, krt5, lamc2, col17a1b
